# alkenylglycerophosphocholine hydrolase activity

Organism: Sus scrofa
Source: Gene Ontology annotations
Aspect: molecular function
Evidence codes: IBA biological aspect of ancestor; IEA electronic annotation; ISS sequence or structural similarity

Catalysis of the reaction: H2O + 1-(1-alkenyl)-sn-glycero-3-phosphocholine = L-1-glycero-3-phosphocholine + an aldehyde.

Genes annotated directly (2):
- TMEM86A (transmembrane protein 86A): enables, IEA
- TMEM86B (transmembrane protein 86B): enables, IEA; ISS; IBA

Identifier: GO:0047408
Parent terms: is a ether hydrolase activity
